# SARCOIDOSIS (LOFGRENS SYNDROME VS NON-LOFGRENS SYNDROME)

Organism: Homo sapiens
Source: Enrichr library GWAS Catalog 2025
Set type: genes mapped to variants associated with a trait
Resource: https://www.ebi.ac.uk/gwas

Genes (30):
APOM, ATF6B, BAG6, DDR1, GTF2H4, HLA-B, HLA-C, HLA-DMA, HLA-DMB, HLA-DOB, HLA-DQA1, HLA-DRA, HLA-E, HLA-G, IER3, MAS1L, OR12D2, OR12D3, OR2B3, OR2J3, POLR1H, RPP21, TRIM26, TRIM27, TSBP1,
VARS1, ZKSCAN3, ZNF165, ZNF184, ZSCAN12
